Organism: Homo sapiens
Source: Enrichr library HuBMAP ASCTplusB augmented 2022
Set type: marker genes of a cell type
Resource: https://hubmapconsortium.github.io/ccf-asct-reporter/

Genes (101):
IL2RB, MUSTN1, NRN1, IGKV2D-28, IGLV3-21, IGKV1-6, ECM2, IGLV1-44, TPSB2, GNLY, TEK, COX7A1, RASL11B, IGHV1-46, HMCN2, IGKV3-11, CLEC3B, C1QTNF5, CASQ2, CCL13, IGLV3-1, INSRR, IGKV1-5, RGN, NTRK1,
MFAP4, TNXA, IGKV1-9, IGLC3, COLEC11, PLAC9, IGKV3-20, NKG7, CLEC4G, CD79A, IGLV3-10, GZMK, IGLV2-23, MYO1F, HAAO, RRN3P2, SYN2, IGHV1-18, IGLV3-19, IGLV2-8, FCGR2B, DIO3, IGHV3-21, FLT4, IGKV3-15,
CD247, GPR146, TBX1, CBLN4, PDLIM3, GIMAP1-GIMAP5, ECSCR, IGHV3-7, MRGPRF, IGKV1-27, CRYGN, LSP1, POM121L9P, IGHV3-23, IGKV1D-17, TSPAN7, IGLV6-57, SLITRK3, TACR2, GATA5, JAM3, IGHV1-3, HNRNPA1P15, CABP1, FERMT3,
SOX10, PLN, CLDN5, IGKV2-24, KCNK17, RGS5, HSPA12B, SOX8, IGLV3-25, ESAM, IGLV1-47, IGLV1-40, ADRA1D, EXOC3L2, IGHM, TBX21, TPSAB1, IGKV1-12, PRF1, FTOP1, EXTL1, FBXL22, NRXN2, IGHG4, HYAL1,
IGLV1-51

Gene set: B cell - Fallopian Tube
